Precancerous Conditions
Homo sapiens, Harmonizome dataset HuGE Navigator Gene-Phenotype Associations

Set type: phenotype
Association: gene-phenotype associations by automated GWAS curation
Measurement: genetic association by text-mining

Genes (156):
ABO, ACE, AGO1, AGO2, ALDH2, APC, APEX1, AR, ARG1, AS3MT, ATM, AURKA, BMPR1A, BRAF, BRCA1, BRCA2, CAT, CCL2, CCND1, CCNH, CCR2, CDK4, CDK6, CDKN1A, CDKN1B,
CDKN2A, CHEK2, COL1A1, COL1A2, CST3, CXCL8, CYP17A1, CYP19A1, CYP1A1, CYP1B1, CYP2A13, CYP2D6, CYP2E1, CYP3A4, CYP3A43, CYP3A5, DGCR8, DICER1, EGF, EGFR, EPHB2, ERBB2, ERCC2, ERCC4, ERCC5,
ERCC6, ESR1, F5, FAS, FASLG, FUT2, GEMIN4, GSTM1, GSTO1, GSTP1, GSTT1, HSPA1A, HSPA1B, HSPA1L, HSPA2, HUWE1, ICAM1, IFNG, IFNGR1, IL10, IL18, IL1B, IL1RN, IL4, IL4R,
IL6, INKA2, KRAS, LEPR, LIG4, LOX, LTA, MAP3K12, MGMT, MIR100, MIR124-1, MIR196A2, MIR219A1, MIR26A1, MIR30A, MIR30C1, MIR373, MIR423, MIR492, MIR604, MIR608, MIRLET7A1, MIRLET7F1, MMP7, MMP8,
MPO, MSR1, MTAP, MTHFR, MUC1, MUC2, MUC6, MYO9B, NBN, NOD1, NOD2, NOS2, ODC1, OGG1, PARP1, PDE11A, PGC, PIF1, PIK3CA, PLA2G6, PPP2R1A, PPP2R2A, PPP2R5E, PRDX3, PSCA,
PTGS1, PTGS2, RAD51, RAG1, RAN, RBL1, RNASEL, RNF43, RPS19, SDHD, SMAD4, SOD2, SRD5A2, ST3GAL4, ST6GAL1, TELO2, TERT, TGFB1, TLR4, TNF, TP53, VDR, VEGFA, XAF1, XPA,
XPC, XRCC1, XRCC2, XRCC3, XRCC4, XRCC5
